Phenotype: midgut imaginal island
Species: Drosophila melanogaster
Database: FlyBase phenotype annotations (phenotypic class, or the anatomical structure affected)
Description: A cluster consisting of adult midgut precursor cells and peripheral cells found adjacent to the basement membrane of the larval midgut. These clusters are scattered throughout the larval midgut. They form by division of adult midgut precursor cells during larval stages. The first division is asymmetrical, producing a peripheral cell, which extends its processes around the adult midgut precursor cells (Mathur et al., 2010).
Identifier: FBbt:00001837
Parent terms: is a larval imaginal tissue; part of embryonic/larval midgut

Genes whose perturbation gives this phenotype (3):
- dom (domino): dom<k08108> PMID:9335599
- EcR (Ecdysone receptor): EcR<W53st> PMID:9413987
- ida (imaginal discs arrested): ida<Δ107> PMID:11870214
